Organism: Sus scrofa
Source: Gene Ontology annotations
Aspect: cellular component
Evidence codes: IBA biological aspect of ancestor; IEA electronic annotation

Genes annotated directly (2):
- GCLC: part of, IBA; IEA
- GCLM: part of, IEA

GO term: glutamate-cysteine ligase complex
An enzyme complex that catalyzes the ligation of L-glutamate to L-cysteine, forming gamma-L-glutamyl-L-cysteine.
Identifier: GO:0017109
Synonyms: gamma-glutamylcysteine synthetase complex
Parent terms: is a catalytic complex; part of cytoplasm
